Organism: Mus musculus
Source: MSigDB 2026.2.Mm, BioCarta pathways

Members (21):
Csnk2a1 Csnk2a2 Elk1 Fos Grb2 Hras Jun Klk1b3 Klk1b4 Map2k1 Mapk3 Mapk8 Ngf Ngfr Pik3ca Pik3cg Pik3r1 Plcg1 Raf1 Shc1 Sos1

Set: BIOCARTA_NGF_PATHWAY
Nerve growth factor pathway (NGF). Nerve growth factor (NGF) is one of a family of neurotrophins that induce the survival and proliferation of neurons. In cell culture NGF induces the formation of neurite projections and in vivo may stimulate the innervation of tissues. NGF plays a role in the repair, regeneration, and protection of neurons, and as such could serve as a therapeutic agent in neurodegenerative conditions such as Alzheimer's disease. One potential method of NGF application would be through gene therapy or through implantation of cells that have been genetically modified ex vivo. NGF has also been suggested to play a role in other physiological systems and tissues such as the immune system. NGF has two receptors, TrkA and the p75(NTR). NGF may signal its neuroprotective actions through the tyrosine kinase TrkA receptor and trigger apoptosis in some cells through the p75 receptor. High-affinity binding of NGF requires both TrkA and p75(NTR). Binding of NGF to the TrkA receptor causes activation of the receptor tyrosine kinase and downstream signaling cascades. One of the downstream signaling pathways of NGF activates phospholipase C, releasing DAG and IP3 and activating associated downstream pathways such as protein kinase C. Another NGF-activated pathway is the ras-mediated activation of the map kinase pathway. This pathway is initiated through recruitment and activation of Shc, which leads to ras activation through Grb-2 and Sos-1. The Map kinase cascade includes raf, Mek and Erk. The downstream effectors of the ras pathway include activation of fos and jun to form AP-1, activating genes through this transcription factor. Other transcription factors involved in NGF responses include Egr and CREB. The Egr family of transcription factors as well as the Mek/Erk pathway contribute to NGF-induced neurite formation. The CREB family of transcription factors are involved in NGF-induced survival of sympathetic neurons. Further understanding of NGF signaling may be applied to the modulation of NGF responses in neurodegenerative conditions.
